# GO0051276 chromosome organization

Organism: Mus musculus
Source: miEAA, miRWalk GO mature

microRNAs (14):
mmu-let-7c-5p, mmu-miR-124-3p, mmu-miR-149-5p, mmu-miR-17-5p, mmu-miR-26a-5p, mmu-miR-29a-3p, mmu-miR-29b-3p, mmu-miR-29c-3p, mmu-miR-30e-5p, mmu-miR-425-5p, mmu-miR-449a-5p, mmu-miR-451a, mmu-miR-709, mmu-miR-9-5p
